Organism: Homo sapiens
Source: Gene Ontology annotations
Aspect: biological process
Evidence codes: IBA biological aspect of ancestor; IDA direct assay; IEA electronic annotation; IEP expression pattern; IGI genetic interaction; IMP mutant phenotype; ISS sequence or structural similarity; NAS non-traceable author statement; TAS traceable author statement

Genes annotated directly (57):
- ABL1 (ABL proto-oncogene 1, non-receptor tyrosine kinase): involved in, TAS PMID:20841568; IEA
- ABL2 (ABL proto-oncogene 2, non-receptor tyrosine kinase): involved in, TAS PMID:20841568; IEA
- ACER2 (alkaline ceramidase 2): involved in, IMP PMID:28294157
- ATM (ATM serine/threonine kinase): involved in, IMP (part of cellular response to nitrosative stress) PMID:23878245; IEA
- BECN1 (beclin 1): involved in, IDA PMID:16799551; IDA PMID:18797192
- BOK (BCL2 family apoptosis regulator BOK): involved in, IMP PMID:24113155
- C9orf72 (C9orf72-SMCR8 complex subunit): involved in, IMP PMID:27103069; NAS PMID:27617292; IBA; IEA
- CISD2 (CDGSH iron sulfur domain 2): involved in, IMP PMID:20010695; IEA
- CUL4A (cullin 4A): involved in, NAS PMID:31267705
- CUL4B (cullin 4B): involved in, NAS PMID:31267705
- DAPK1 (death associated protein kinase 1): involved in, TAS PMID:16756490; IEA
- DAPK2 (death associated protein kinase 2): involved in, TAS PMID:16756490; IEA
- DAPK3 (death associated protein kinase 3): involved in, TAS PMID:16756490; IEA
- DCAF12 (DDB1 and CUL4 associated factor 12): acts upstream of, IDA PMID:31267705 | involved in, NAS PMID:31267705
- DDB1 (damage specific DNA binding protein 1): involved in, NAS PMID:31267705
- DDIT3 (DNA damage inducible transcript 3): involved in, ISS
- DEPP1: involved in, IDA PMID:28545464; IBA
- DRAM1: involved in, IDA PMID:19895784; IBA
- DRAM2: involved in, IDA PMID:19895784; IBA
- EP300 (EP300 lysine acetyltransferase): involved in, TAS PMID:24852146
- FBXL2 (F-box and leucine rich repeat protein 2): involved in, IMP PMID:23604317
- GPR137B (G protein-coupled receptor 137B): involved in, IMP PMID:31036939; IBA
- HDAC6 (histone deacetylase 6): involved in, TAS PMID:25548531
- HSPB1 (heat shock protein family B (small) member 1): involved in, NAS PMID:25962073
- IFI16 (interferon gamma inducible protein 16): involved in, IEP PMID:21573174
- ITPR1 (inositol 1,4,5-trisphosphate receptor type 1): involved in, TAS PMID:22770472
- KAT8 (lysine acetyltransferase 8): acts upstream of or within, IDA PMID:23863932 | involved in, IEA
- KEAP1 (kelch like ECH associated protein 1): involved in, IDA PMID:20452972; IEA
- LAMP3 (lysosome associated membrane protein 3): involved in, IMP (part of negative regulation of proteasomal protein catabolic process) PMID:25681212
- LRRK2 (leucine rich repeat kinase 2): involved in, IMP (part of cellular response to starvation) PMID:24211199
- MAPK15 (mitogen-activated protein kinase 15): involved in, IDA PMID:22948227
- MAPT (microtubule associated protein tau): acts upstream of or within, IGI with NPC1 PMID:19074461
- MTCL2 (microtubule crosslinking factor 2): involved in, IEA; ISS; IBA
- NUPR1 (nuclear protein 1, transcriptional regulator): involved in, ISS; IEA
- OSBPL7 (oxysterol binding protein like 7): involved in, NAS PMID:21669198
- PIK3C3 (phosphatidylinositol 3-kinase catalytic subunit type 3): involved in, IDA PMID:16799551
- PIK3R2 (phosphoinositide-3-kinase regulatory subunit 2): involved in, IMP PMID:23604317
- PIK3R4 (phosphoinositide-3-kinase regulatory subunit 4): involved in, IDA PMID:16799551
- PIP4K2A (phosphatidylinositol-5-phosphate 4-kinase type 2 alpha): involved in, IMP (has input SQSTM1) PMID:25578879; ISS; IEA
- PIP4K2B (phosphatidylinositol-5-phosphate 4-kinase type 2 beta): involved in, IMP (has input SQSTM1) PMID:25578879; ISS; IEA
- PIP4K2C (phosphatidylinositol-5-phosphate 4-kinase type 2 gamma): involved in, IMP (has input SQSTM1) PMID:25578879
- PRKN (parkin RBR E3 ubiquitin protein ligase): involved in, IDA PMID:20889974
- PSAP (prosaposin): involved in, TAS PMID:22949512
- RAB39B (RAB39B, member RAS oncogene family): involved in, IMP PMID:27103069
- RAB8A (RAB8A, member RAS oncogene family): involved in, IMP PMID:27103069
- RBX1 (ring-box 1): involved in, NAS PMID:31267705
- RMC1 (regulator of MON1-CCZ1): involved in, IMP PMID:29038162; IEA; IBA
- SMCR8 (SMCR8-C9orf72 complex subunit): involved in, IMP PMID:27103069; NAS PMID:27617292; IEA
- TPCN2 (two pore segment channel 2): involved in, IGI with LRRK2 PMID:22012985
- TRIB3 (tribbles pseudokinase 3): involved in, ISS; IEA
- ULK1: involved in, IEA; IBA
- ULK2: involved in, IEA; IBA
- USP10 (ubiquitin specific peptidase 10): involved in, IDA PMID:21962518; IBA
- USP13 (ubiquitin specific peptidase 13): involved in, IDA PMID:21962518
- UVRAG (UV radiation resistance associated): involved in, IDA PMID:16799551
- WDR24 (WD repeat domain 24): involved in, IMP PMID:27166823
- WDR41 (WD repeat domain 41): involved in, IMP PMID:27103069; NAS PMID:27617292; IEA

Genes annotated directly: involved in, IEA (8):
- BCL2 (BCL2 apoptosis regulator)
- CISD1 (CDGSH iron sulfur domain 1)
- CLN3 (CLN3 lysosomal/endosomal transmembrane protein, battenin)
- CRYBA1 (crystallin beta A1)
- KAT5 (lysine acetyltransferase 5)
- MTCL1 (microtubule crosslinking factor 1)
- MTCL3 (MTCL family member 3)
- MTOR (mechanistic target of rapamycin kinase)

Genes annotated directly: involved in, IBA (4):
- GPR137 (G protein-coupled receptor 137)
- RPTOR (regulatory associated protein of MTOR complex 1)
- ULK3 (unc-51 like kinase 3)
- WAC (WW domain containing adaptor with coiled-coil)

Shown not to apply (1):
- VPS29 (VPS29 retromer complex component): involved in, IMP PMID:24603492

Complexes and other annotated entities (4):
- C9orf72-SMCR8 complex: involved in, NAS PMID:27617292
- Phosphatidylinositol 3-kinase complex, class III, UVRAG variant: involved in, IDA PMID:16799551
- CRL4-DCAF12 E3 ubiquitin ligase complex, CUL4B variant: involved in, NAS PMID:31267705
- CRL4-DCAF12 E3 ubiquitin ligase complex, CUL4A variant: involved in, NAS PMID:31267705

Further genes annotated to more specific terms (285):
VPS26B, IRGM, WDR45, WIPI1, ATP6V0B, GPSM1, ELAPOR1, VPS35, MTM1, SIRT2, GOLGA2, ZC3H12A, STK11, CDK5R1, RAB3GAP1, UCHL1, TSC2, TBK1, PARK7, USP33, LRSAM1, CCNY, TRIM8, RRAGD, ATP6V1A,
STUB1, FBXO7, EXOC7, ATG5, ERN1, SLC25A4, AMBRA1, PRKD1, DDRGK1, TPCN1, SNX18, FOXK2, LACRT, ATP6V1H, EPM2A, UFL1, ATP5IF1, FOXK1, MTMR9, Q56UQ5, TRIM21, PLK2, DCN, BCL2L1, XBP1,
USP20, STAT3, EXOC4, ATP6V0E2, ATP6V1E2, UBQLN1, ATP6V0D2, SH3BP4, ATP6V1C2, TPT1P8, CTTN, ZDHHC19, SREBF1, TRIM65, NAT8B, RNF152, DEPTOR, SREBF2, IFNG, RAB37, SLC7A5, SKP1, FBXO2, SCOC, UBQLN4,
ATG16L1, DAP, EIF4G2, BNIP3, KDR, CAPN1, PSMD14, HMGB1P1, ATP6V1B1, MID2, DEPDC5, CAMKK2, TAB2, ATG2A, EIF4G1, TICAM1, TSC1, IRGQ, FBXL4, TRIM25, NOD1, SNX4, VDAC1, BAG3, PIK3C2A,
RPGR, FOXO1, HUWE1, ATP6V1C1, SNX5, SPTLC2, ZKSCAN3, PIK3CB, MAP2K1, SNX30, UBR4, DELE1, BNIP3L, PLK3, PRKAA2, FOXO3, MCL1, GFAP, MAGEA6, ENDOG, SLC35D3, EGFR, EEF1A2, HK2, CSNK2A2,
HTRA2, CUL1, SESN2, PIM2, RALB, MAGEA3, ATP6V0E1, RB1CC1, ERFE, SEC22B, RNF31, STK38L, DAPL1, RRAGB, MOAP1, ATG12, MIR199A1, ATP6V0A2, TBC1D14, TMEM59, PRKACA, SNCA, TFEB, MET, TRIM22,
SCFD1, USP30, FEZ2, FYCO1, IL10RA, PPTC7, TAB3, MTDH, IL10, TECPR1, ATP6V0A1, GATA4, ATP6V1E1, VPS13D, TOMM7, SQSTM1, ELAVL1, TOM1, TLR9, GNAI3, KLHL22, PARL, CAPNS1, PHF23, CDK5RAP3,
NPRL3, PIK3CA, CDK5, MLST8, TMEM39A, KDM4A, CDK16, STING1, VPS26A, RAB3GAP2, HAX1, FEZ1, ATG101, TBC1D25, ATP6V1B2, ATP6V0D1, MAPK8, CHEK2, RUBCN, SIRT1, MEFV, ATP6V1G2, EXOC1, IFNB1, TREM2,
MAP3K7, RRAGC, GBA1, CPTP, SPTLC1, HGF, WASHC1, MTMR8, SLC25A5, NEDD4, CTSA, USP36, ATP13A2, LYPLA1, TRIM27, SNX6, HPSE, MUL1, QSOX1, ATP6V1D, ADCY10, SH3GLB1, SNX7, SETD2, LEPR,
WNK1, DNM1L, RHEB, UBE2A, UBQLN2, ROCK1, HSPB8, ADRB2, CALCOCO2, ATF6, BMF, TP53INP1, ORMDL3, PINK1, SVIP, SESN3, CSNK2A1, ATG13, NOD2, EIF2AK1, IL4, EEF1A1, ATP6V0C, CASP3, CLEC16A,
AKT1, TPT1, GSK3A, TRIM32, CDC37, GSK3B, SESN1, PLEKHF1, ATG14, TSPO, DHRSX, HMGB1, VHL, FZD5, HTT, FLCN, LEP, PTPN22, TRIM23, GAPDH, EXOC8, FKBP8, TRIM13, BAD, IKBKG,
OPTN, CERS1, RUFY4, ATP6V1G1, SNRNP70, FBXW7, PRKAA1, SNX32, RRAGA, VPS13C

GO term: regulation of autophagy
Any process that modulates the frequency, rate or extent of autophagy. Autophagy is the process in which cells digest parts of their own cytoplasm.
Identifier: GO:0010506
Parent terms: is a regulation of catabolic process
Regulates: regulates autophagy
Child terms with annotated genes: negative regulation of autophagy (86); positive regulation of autophagy (158); regulation of macroautophagy (186); regulation of autophagy of mitochondrion (51); regulation of chaperone-mediated autophagy (8)
